# Ca

Organism: Caenorhabditis elegans
Source: Alliance of Genome Resources curated wild-type expression

embryonic cell

Genes expressed here (13):
- scc-1 (Sister chromatid cohesion protein 1): (Nematoda Life Stage, immunohistochemistry) PMID:12808038
- sun-1 (Sun domain-containing protein 1): (Nematoda Life Stage, immunohistochemistry) PMID:15100407
- inx-3 (Innexin-3): (Nematoda Life Stage, immunohistochemistry) PMID:12679112
- plp-1 (Transcriptional activator plp-1): (Nematoda Life Stage, immunohistochemistry) PMID:19084000
- pal-1 (Homeobox protein pal-1): (Nematoda Life Stage, immunohistochemistry) PMID:11133155; (Nematoda Life Stage, immunohistochemistry) PMID:8861906
- mes-3 (Polycomb protein mes-3): (Nematoda Life Stage, immunohistochemistry) PMID:11729149
- sdz-33 (F-box associated domain-containing protein sdz-33): (Nematoda Life Stage, in situ reporter) PMID:15581881
- sdz-4 (F-box domain-containing protein): (Nematoda Life Stage, in situ reporter) PMID:15581881
- nhr-2 (Nuclear hormone receptor family member nhr-2): (Nematoda Life Stage, immunohistochemistry) PMID:9133437; (Nematoda Life Stage, in situ reporter) PMID:9133437
- sdz-36 (SKN-1 Dependent Zygotic transcript): (Nematoda Life Stage, in situ reporter) PMID:15581881
- tbx-8 (T-box transcription factor tbx-8): (Nematoda Life Stage, RNA in situ) PMID:15066124
- tbx-9 (T-box transcription factor tbx-9): (Nematoda Life Stage, RNA in situ) PMID:15066124
- mrg-1 (Mortality factor related protein 1): (Nematoda Life Stage, immunohistochemistry) PMID:17215300

Identifier: WBbt:0005980
Parent terms: is a embryonic cell
